Disease: developmental and epileptic encephalopathy 81
Species: Rattus norvegicus
Database: Rat Genome Database disease ontology annotations
Description: A developmental and epileptic encephalopathy characterized by onset in the first days or months of life of severe refractory seizures, little developmental progress, cerebral atrophy, impaired myelination, thin corpus callosum, and progressive leukoencephalopathy that has material basis in homozygous or compound heterozygous mutation in the DMXL2 gene on chromosome 15q21.2.
Identifier: DOID:0112217
Synonyms: DEE81; early infantile epileptic encephalopathy 81; EIEE81
Parent terms: is a early infantile epileptic encephalopathy; is a autosomal recessive disease; is a developmental and epileptic encephalopathy
Evidence codes: ISO sequence orthology

Genes annotated directly (1):
- Dmxl2 (Dmx-like 2): ISO from OMIM; ISO from ClinVar PMID:25741868
